abnormal dorsal root ganglion morphology
Mus musculus (genes given as human orthologs), Harmonizome dataset MPO Gene-Phenotype Associations

any structural anomaly of a group of sensory nerve cell bodies located on the dorsal spinal roots within the vertebral column (Mammalian Phenotype Ontology, MP_0000961)

Link: http://www.informatics.jax.org/searches/Phat.cgi?id=MP:0000961
Set type: phenotype
Association: gene-phenotype associations from phenotyping studies of knockout mice
Measurement: association by various assays depending on phenotype

Genes (80):
- ABCD2 (ATP binding cassette subfamily D member 2)
- BAX (BCL2 associated X, apoptosis regulator)
- BCL2 (BCL2 apoptosis regulator)
- BDNF (brain derived neurotrophic factor)
- CACNA1S (calcium voltage-gated channel subunit alpha1 S)
- CD86 (CD86 molecule)
- CITED2 (Cbp/p300 interacting transactivator with ED-rich tail 2)
- DLL1 (delta like canonical Notch ligand 1)
- DLL3 (delta like canonical Notch ligand 3)
- DOCK3 (dedicator of cytokinesis 3)
- DST (dystonin)
- EGFR (epidermal growth factor receptor)
- EGR3 (early growth response 3)
- ERBB2 (erb-b2 receptor tyrosine kinase 2)
- ERBB3 (erb-b2 receptor tyrosine kinase 3)
- ETV1 (ETS variant transcription factor 1)
- FKBP8 (FKBP prolyl isomerase 8)
- GABBR1 (gamma-aminobutyric acid type B receptor subunit 1)
- GAL (galanin and GMAP prepropeptide)
- GALR2 (galanin receptor 2)
- GBX1 (gastrulation brain homeobox 1)
- GDF15 (growth differentiation factor 15)
- GDNF (glial cell derived neurotrophic factor)
- GLRB (glycine receptor beta)
- HOXB13 (homeobox B13)
- HOXB8 (homeobox B8)
- HRK (harakiri, BCL2 interacting protein)
- ISLR2 (immunoglobulin superfamily containing leucine rich repeat 2)
- KIFAP3 (kinesin associated protein 3)
- KMT2A (lysine methyltransferase 2A)
- LFNG (LFNG O-fucosylpeptide 3-beta-N-acetylglucosaminyltransferase)
- LGALS1 (galectin 1)
- LIFR (LIF receptor subunit alpha)
- LRP6 (LDL receptor related protein 6)
- MAP3K12 (mitogen-activated protein kinase kinase kinase 12)
- MESP2 (mesoderm posterior bHLH transcription factor 2)
- MSGN1 (mesogenin 1)
- MYCN (MYCN proto-oncogene, bHLH transcription factor)
- NDN (necdin, MAGE family member)
- NEUROG2 (neurogenin 2)
- NGF (nerve growth factor)
- NGFR (nerve growth factor receptor)
- NMNAT2 (nicotinamide nucleotide adenylyltransferase 2)
- NOTO (notochord homeobox)
- NPR2 (natriuretic peptide receptor 2)
- NRARP (NOTCH regulated ankyrin repeat protein)
- NRG1 (neuregulin 1)
- NRP1 (neuropilin 1)
- NTF3 (neurotrophin 3)
- NTF4 (neurotrophin 4)
- NTRK1 (neurotrophic receptor tyrosine kinase 1)
- NTRK2 (neurotrophic receptor tyrosine kinase 2)
- NTRK3 (neurotrophic receptor tyrosine kinase 3)
- NUMB (NUMB endocytic adaptor protein)
- OLIG2 (oligodendrocyte transcription factor 2)
- OSM (oncostatin M)
- PAX3 (paired box 3)
- PDPK1 (3-phosphoinositide dependent protein kinase 1)
- PIKFYVE (phosphoinositide kinase, FYVE-type zinc finger containing)
- PMP22 (peripheral myelin protein 22)
- POU4F1 (POU class 4 homeobox 1)
- PSAP (prosaposin)
- PSEN1 (presenilin 1)
- RAB23 (RAB23, member RAS oncogene family)
- RB1 (RB transcriptional corepressor 1)
- RUNX3 (RUNX family transcription factor 3)
- SEMA3A (semaphorin 3A)
- SHC2 (SHC adaptor protein 2)
- SOX10 (SRY-box transcription factor 10)
- TBX18 (T-box transcription factor 18)
- TCOF1 (treacle ribosome biogenesis factor 1)
- TRAF4 (TNF receptor associated factor 4)
- TULP3 (TUB like protein 3)
- UCHL1 (ubiquitin C-terminal hydrolase L1)
- UCHL3 (ubiquitin C-terminal hydrolase L3)
- UNCX (UNC homeobox)
- VAC14 (VAC14 component of PIKFYVE complex)
- VCL (vinculin)
- VPS54 (VPS54 subunit of GARP complex)
- ZIC2 (Zic family zinc finger 2)
